Organism: Sus scrofa
Source: Gene Ontology annotations
Aspect: biological process
Evidence codes: IEA electronic annotation

Genes annotated directly (2):
- HDAC10 (histone deacetylase 10): involved in, IEA
- RAD54B (RAD54 homolog B): involved in, IEA

Further genes annotated to more specific terms (44):
A0A5G2R093, ANKLE1, BRCA2, BRIP1, BRME1, C1H14orf39, C1orf146, CCNB1IP1, CENPS, CENPX, CNTD1, DMC1, EME1, EME2, ERCC4, FANCD2, FANCM, FIGNL1, FIRRM, HFM1, HSF2BP, MEIOB, MND1, MSH4, MUS81,
PSMC3IP, RAD51C, RAD54L, RFFL, RMI1, SHOC1, SLX4, SPO11, SWSAP1, SYCE3, SYCP1, TEX11, TOP2B, TOP6BL, TRIP13, UBR2, UCHL3, ZCWPW1, ZSWIM7

GO term: homologous recombination
A DNA recombination process that results in the exchange of an equal amount of genetic material between highly homologous DNA molecules.
Identifier: GO:0035825
Synonyms: interchromosomal DNA recombination; interstrand DNA recombination
Parent terms: is a DNA recombination
Child terms with annotated genes: gene conversion (1); reciprocal homologous recombination (45)
